SOX21 (SRY-box transcription factor 21)
Homo sapiens, ChEA3 tissue library, liver

Content: genes co-expressed with the factor in samples of this tissue

Co-expressed genes (300):
LXN, CRYBA4, UNGP3, RP11-115A14.1, MGAT3, RP11-107K17.2, WSCD2, SIGLEC6, TAF4B, TFRC, H2AC18, MAS1LP1, H1-2, ASIC4, CCDC144CP, RP11-20B24.3, IL9R, RP11-295P9.2, AP004289.1, QTRT1P1, PRG2, H1-3, CFAP77, RHAG, H1-4,
KIT, RP11-475E11.2, H3C4, KCNH2, H2BC27P, RP11-432B6.1, VWA5A, SYCP2L, DPY19L2P1, ERFE, NBAS, HBBP1, H1-5, KBTBD8, USP44, SACK1A, ITGA4, ANK1, KATNBL1P3, HMGB3P27, PHF6, GAD1, ST8SIA6, SPN, SLC25A21,
JARID2, GCSAML, HPGDS, SLC25A37, BMP2K, H2BC14, H2BC12, COL6A5, ZNF8-ERVK3-1, OR2AT4, AC092646.1, STAP1, NTRK1, HMGB1P30, XK, IFNK, AGPAT5, NPM1P50, ZNF175, ATP6V0A2, H2BC9, RFESD, DNAJC6, RP11-132G19.3, TRIM67,
SOFU1, ADD2, MAS1L, SPTA1, HLTF, DPRXP1, RP11-403B2.10, ATP11B, GCM2, ISCA2P1, RP11-549L6.2, ARMC8, OR10Z1, HK1, HES6, RP11-65B23.5, UROS, RP11-23B7.4, RNF144A, ARL4A, ABCC4, ANKRD18B, UBAC1, RAD1P2, TAFA2,
SLC25A14P1, BPIFA3, SNX18P7, CENPU, OR8G3, ATP5MGP7, CELA2B, SHLD2P2, AC004381.6, KIF5A, NRSN1, H4C5, MYBPC2, MPP1, SPTB, LDB1, CLCN3, ZGRF1, PIP5K1B, MLC1, AKAP4, BTK, OR3D1P, RP11-539E17.3, CTB-78O21.1,
RP5-878I13.1, USP15, AC073850.6, HBG2, RP11-575G13.2, RPS17P1, PISD, RSL24D1P8, GBGT1, GDPD1, PLK4, RPL27P12, VRK1, TAL1, PPIP5K2, LMO2, PRG3, GPR52, RP13-488H8.1, RP11-381E24.4, ITM2BP1, H2BC26, RP11-72K17.1, RP11-536P16.5, H2AC21,
B3GNT2, RPS27AP3, RP11-255A11.4, EEF1A1P32, AC002366.3, COX6CP13, CENPE, LYZL4, RP11-496H15.2, CPA3, H4C11, GUCY2F, ZNF850, WNK3, ERI1, CD36, FAM217A, AC005477.1, KREMEN1, AMMECR1, MCM10, NFE2, RP5-967N21.7, RP13-228J13.6, RP11-63K6.1,
POLQ, EPB41, FANCB, RP11-174F8.1, ICAM4, RP11-474L11.5, FUT1, RP11-673D15.8, IGLV3-17, RP11-481A20.10, CLCN4, SDHCP3, OR8A2P, OR13G1, TRIM59, HMGB3P16, BTRC, RP11-746P2.6, KIF24, FBXO5, RP11-673E1.3, PROKR1, RP11-72K17.2, AC007919.19, SEPTIN14P12,
PLCG2, RP11-484D4.3, RP11-506H20.2, RP11-69M1.1, AUNIP, BRCA2, EPS15, ST6GALNAC1, RP4-814D15.1, RPSAP13, BLM, TAS2R13, DCP2, WDHD1, DEPDC1B, RP5-1049G16.4, CNRIP1, FANCD2, ATP1B4, CTD-2011G17.1, ANKRD27, XKR6, RP11-241J12.3, ORC1, CENPUP1,
TEX15, RP11-32P22.1, RP11-701B6.1, USP24, MFHAS1, SEC22C, RP11-560B16.5, DCUN1D1, AC011999.1, H4C3, SLC5A4P1, SPATA9, ATP5MFP1, KIF20B, ESCO2, CPOX, RP11-38O14.5, GAB3, RP11-29B11.5, CEP152, NUDT4B, NUDT4P2, RP11-3K24.3, RP11-678G14.6, CTD-2020P22.1,
CCNA2, CTA-326K9.1, MMS22L, KEL, SP4, KLHDC8A, KLF4P1, MTCO2P4, COPS3, ABRAXAS1, GAPDHP39, YOD1, RP11-831F12.3, RBPMSLP, RBL1, RP11-454L9.2, RPL23AP30, OSTCP5, NIFKP8, ZNF92P2, RP11-10A7.1, RP11-430C7.2, HBS1L, RP11-60C6.6, DCLRE1B,
RP11-375N9.2, DEFB136, FAM89A, CDX4, OR5D13, DEFB125, KRTAP25-1, OR5AR1, PSMC1P11, VN1R42P, MRPL42P2, RP11-55C6.1, NR1H5P, OR5AP2, RP1-172N19.4, TSEN2P1, ZNF847P, LARP1BP3, RP11-758I14.2, ZNF734P, RP6-60B16.1, OR9R1P, RP4-667H12.4, IFNA14, BX682235.1
